Relations of Homo sapiens UBE2G2 in curated interaction databases, through Pathway Commons

UBE2G2 interacts with ALG11 (IntAct) [PMID 17353931]; AMFR (IntAct/DIP/BioGRID/HPRD) [PMID 11724934, 16407162, 16462746, 17310145, 17353931, 17681147 and 15 more]; ARL14 (IntAct/BioGRID) [PMID 21988832]; AUP1 (IntAct/BioGRID) [PMID 17353931, 21127063, 21857022, 22119785, 23223569, 32296183 and 1 more]; BAG3 (BioGRID) [PMID 23824909]; BFAR (BioGRID) [PMID 21068390]; BIRC8 (IntAct/BioGRID) [PMID 19690564]; BSG (BioGRID) [PMID 34709727]; CANX (BioGRID) [PMID 35271311]; CBL (HPRD) [PMID 11032556]; CCDC47 (BioGRID) [PMID 35271311]; CDC42 (BioGRID) [PMID 31871319]; CFTR (IntAct) [PMID 36012204]; CLEC4E (BioGRID) [PMID 34709727]; CNNM3 (IntAct/BioGRID) [PMID 21988832]; CORO1A (IntAct/BioGRID) [PMID 17353931]; CPOX (IntAct/BioGRID) [PMID 21988832]; CUL3 (BioGRID) [PMID 35563538]; CUL9 (HPRD) [PMID 10521492]; DNAJC25 (BioGRID) [PMID 33957083]; DUSP6 (BioGRID) [PMID 27432908]; E2F1 (BIND) [PMID 12808131]; ECPAS (BioGRID) [PMID 20682791]; EGFR (BioGRID) [PMID 24797263]; EGLN3 (BioGRID) [PMID 26972000].
UBE2G2 interacts with ERLEC1 (IntAct/BioGRID) [PMID 22119785]; FARP2 (IntAct/BioGRID) [PMID 21988832]; FBXW11 (BioGRID) [PMID 25515538]; HBS1L (IntAct/BioGRID) [PMID 21988832]; HERC5 (BioGRID) [PMID 35671810]; HNRNPAB (BioGRID) [PMID 26344197]; HNRNPD (BioGRID) [PMID 26344197]; HNRNPDL (BioGRID) [PMID 26344197]; HSCB (IntAct/BioGRID) [PMID 28380382]; KDM2A (IntAct/BioGRID) [PMID 21988832]; MALT1 (IntAct/BioGRID) [PMID 17353931]; MARCHF6 (BioGRID) [PMID 19103148, 35941365]; MAX (BIND) [PMID 12808131]; MDM2 (IntAct/BioGRID) [PMID 19690564]; MGRN1 (IntAct/BioGRID) [PMID 19690564]; MLLT6 (IntAct/BioGRID) [PMID 21988832]; MUL1 (BioGRID) [PMID 25224329]; MYC (BIND) [PMID 12808131]; NDUFS4 (IntAct/BioGRID) [PMID 21988832]; OTUB1 (IntAct/BioGRID) [PMID 26752685]; PDE2A (BioGRID) [PMID 33087821]; PHB1 (BioGRID) [PMID 27025967]; PIK3CA (IntAct) [PMID 34591642]; PIK3R1 (IntAct) [PMID 32814053]; PLEKHA4 (BioGRID) [PMID 31091453].
UBE2G2 interacts with POLR3F (IntAct/BioGRID) [PMID 21988832]; PRKN (BioGRID) [PMID 12150907, 16339143, 17553932, 20940148, 21694720, 24647965]; PTPRO (BioGRID) [PMID 27432908]; RAC3 (BioGRID) [PMID 31871319]; RBX1 (BioGRID) [PMID 21068446, 23370391, 34195792]; RC3H1 (BioGRID) [PMID 26489670]; RC3H2 (BioGRID) [PMID 26489670]; RFFL (IntAct/BioGRID) [PMID 19690564]; RHOA (BioGRID) [PMID 31871319]; RNF111 (IntAct/BioGRID) [PMID 19690564]; RNF139 (BioGRID) [PMID 23223569]; RNF146 (IntAct/BioGRID) [PMID 19690564]; RNF157 (IntAct/BioGRID) [PMID 19690564]; RNF167 (BioGRID) [PMID 33650289]; RNF168 (IntAct/BioGRID) [PMID 19690564]; RNF26 (IntAct/BioGRID) [PMID 19690564]; RNF5 (BioGRID) [PMID 19269966]; SEM1 (IntAct/BioGRID) [PMID 24811749]; SLC16A11 (IntAct) [PMID 28666119]; SPRTN (BioGRID) [PMID 33567341]; SYVN1 (BioGRID) [PMID 11724934, 19103148]; TAF1 (BIND) [PMID 12808131]; TMEM216 (IntAct/BioGRID) [PMID 26638075]; TMEM45B (IntAct/BioGRID) [PMID 21988832]; TPT1 (BioGRID) [PMID 28846114].
UBE2G2 interacts with TRIM25 (BioGRID) [PMID 29117863]; TRIM3 (IntAct/BioGRID) [PMID 19690564]; TRIM43 (IntAct/BioGRID) [PMID 19690564]; TRIM9 (BioGRID) [PMID 21143188]; UBA1 (BioGRID) [PMID 17597759, 25527291, 27425610, 30097011, 31518855]; UBA6 (BioGRID) [PMID 17597759]; UBC (IntAct/BioGRID) [PMID 16214370, 17310145, 19223579, 21098018, 27182664, 32296183]; UBE2J2 (HPRD) [PMID 8393731]; UBE3A (HPRD) [PMID 10558980]; UBL4A (BioGRID) [PMID 23246001]; UNC93B1 (IntAct/BioGRID) [PMID 30833792]; USP15 (IntAct/BioGRID) [PMID 17353931]; VAMP8 (IntAct/BioGRID) [PMID 21988832]; ZNRF4 (IntAct/BioGRID) [PMID 19690564]; ZRANB1 (BioGRID) [PMID 35944360].